Relations of Homo sapiens RCSD1 in curated interaction databases, through Pathway Commons

RCSD1 interacts with CAPZA1 (IntAct/BioGRID) [PMID 15850461, 28514442, 33961781]; CAPZA2 (IntAct/BioGRID) [PMID 28514442, 33961781]; CAPZB (IntAct/BioGRID) [PMID 28514442, 33961781]; COLGALT1 (BioGRID) [PMID 35831314]; DCAF15 (BioGRID) [PMID 31452512]; DCAF6 (BioGRID) [PMID 36688959]; MAPK12 (BioGRID) [PMID 15850461]; MAPKAPK2 (BioGRID) [PMID 15850461]; MAPKAPK3 (BioGRID) [PMID 15850461]; NHLRC2 (BioGRID) [PMID 31594818].